GO term: cardiac right atrium morphogenesis
Species: Macaca mulatta
Database: Gene Ontology annotations
Description: The process in which the right cardiac atrium is generated and organized.
Identifier: GO:0003213
Parent terms: is a cardiac atrium morphogenesis
Aspect: biological process
Evidence codes: IEA electronic annotation

Genes annotated directly (2):
- NOTCH1 (notch receptor 1): involved in, IEA
- SHOX2 (SHOX homeobox 2): involved in, IEA
